Disease: cerebrooculofacioskeletal syndrome 1
Species: Rattus norvegicus
Database: Alliance of Genome Resources disease annotations
Description: A cerebrooculofacioskeletal syndrome that has material basis in homozygous or compound heterozygous mutation in the ERCC6 gene on chromosome 10q11.
Identifier: DOID:0080911
Synonyms: COFS1; Pena-Shokeir syndrome, type II
Parent terms: is a cerebrooculofacioskeletal syndrome
Evidence codes: IEA electronic annotation

Associated genes (1):
- Ercc6 (ERCC excision repair 6, chromatin remodeling factor): implicated via orthology, IEA based on ERCC6 (Hsa)
